Disease: hemoglobinopathy
Species: Caenorhabditis elegans
Database: Alliance of Genome Resources disease annotations
Description: A group of inherited disorders characterized by structural alterations within the hemoglobin molecule.
Identifier: DOID:2860
Synonyms: hemoglobinopathies
Parent terms: is a congenital hemolytic anemia
Child terms with annotated genes: sickle cell disease (60); thalassemia (18); methemoglobinemia (5); hemoglobin C disease (2)
Evidence codes: IEA electronic annotation

Associated genes (2):
- glb-34 (Globin domain-containing protein): implicated via orthology, IEA based on HBB (Hsa)
- glb-14 (Globin domain-containing protein): implicated via orthology, IEA based on HBB (Hsa)

Further genes annotated to more specific terms (69):
- abts-4 (Anion exchange protein)
- bcl-11 (C2H2-type domain-containing protein)
- cat-4 (GTP cyclohydrolase 1)
- cyp-23A1 (CYtochrome P450 family)
- cyp-33A1 (CYtochrome P450 family)
- cyp-33B1 (CYtochrome P450 family)
- cyp-33C1 (CYtochrome P450 family)
- cyp-33C11 (CYtochrome P450 family)
- cyp-33C12 (CYtochrome P450 family)
- cyp-33C2 (CYtochrome P450 family)
- cyp-33C3 (CYtochrome P450 family)
- cyp-33C4 (CYtochrome P450 family)
- cyp-33C5 (CYtochrome P450 family)
- cyp-33C6 (CYtochrome P450 family)
- cyp-33C7 (CYtochrome P450 family)
- cyp-33C8 (CYtochrome P450 family)
- cyp-33C9 (CYtochrome P450 family)
- cyp-33D1 (CYtochrome P450 family)
- cyp-33D3 (CYtochrome P450 family)
- cyp-33E1 (CYtochrome P450 family)
- cyp-33E2 (CYtochrome P450 family)
- cyp-34A1 (CYtochrome P450 family)
- cyp-34A10 (CYtochrome P450 family)
- cyp-34A2 (CYtochrome P450 family)
- cyp-34A5 (CYtochrome P450 family)
- cyp-34A6 (CYtochrome P450 family)
- cyp-34A7 (CYtochrome P450 family)
- cyp-34A8 (CYtochrome P450 family)
- cyp-34A9 (CYtochrome P450 family)
- cyp-35A1 (CYtochrome P450 family)
- cyp-35A2 (CYtochrome P450 family)
- cyp-35A3 (CYtochrome P450 family)
- cyp-35A4 (CYtochrome P450 family)
- cyp-35A5 (CYtochrome P450 family)
- cyp-35B1 (CYtochrome P450 family)
- cyp-35B2 (CYtochrome P450 family)
- cyp-35B3 (CYtochrome P450 family)
- cyp-35C1 (CYtochrome P450 family)
- cyp-35D1 (putative cytochrome P450 cyp-35D1)
- cyp-36A1 (putative cytochrome P450 CYP36A1)
- cytb-5.1 (Cytochrome b5)
- dach-1 (CYtochrome P450 family)
- dhcr-7 (7-dehydrocholesterol reductase)
- elt-1 (GATA-type domain-containing protein;Transcription factor elt-1)
- gpx-3 (Glutathione peroxidase 3)
- gsr-1 (Glutathione reductase, mitochondrial)
- gst-10 (Glutathione S-transferase P 10;glutathione transferase)
- gst-23 (Glutathione S-transferase)
- hbs-1 (Tr-type G domain-containing protein)
- hpo-19 (NADH-cytochrome b5 reductase)
- hxk-2 (Phosphotransferase)
- hxk-3 (Phosphotransferase)
- mec-6 (Mechanosensory abnormality protein 6)
- mthf-1 (putative methylenetetrahydrofolate reductase (NADPH))
- pezo-1 (Piezo-type mechanosensitive ion channel component 1)
- poml-2 (Arylesterase)
- poml-3 (SMP-30/Gluconolactonase/LRE-like region domain-containing protein)
- poml-4 (Arylesterase)
- scav-1 (SCAVenger receptor (CD36 family) related)
- scav-2 (SCAVenger receptor (CD36 family) related)
- scav-3 (Sensory neuron membrane protein 2)
- scav-4 (SCAVenger receptor (CD36 family) related)
- scav-5 (SCAVenger receptor (CD36 family) related)
- scav-6 (SCAVenger receptor (CD36 family) related)
- spc-1 (Spectrin alpha chain)
- T05H4.4 (NADH-cytochrome b5 reductase)
- trt-1 (Telomerase reverse transcriptase)
- vab-1 (Ephrin receptor 1)
- xnp-1 (Transcriptional regulator ATRX homolog)
